Organism: Homo sapiens
Source: Gene Ontology annotations
Aspect: biological process
Evidence codes: IEA electronic annotation; NAS non-traceable author statement; TAS traceable author statement

Genes annotated directly (8):
- PTK2B (protein tyrosine kinase 2 beta): involved in, IEA
- CD3E (CD3 epsilon subunit of T-cell receptor complex): involved in, TAS PMID:8490660
- MAPK8IP2 (mitogen-activated protein kinase 8 interacting protein 2): involved in, TAS PMID:10490659
- NCK2 (NCK adaptor protein 2): involved in, NAS PMID:12110186
- PTK2 (protein tyrosine kinase 2): involved in, IEA
- NCK1 (NCK adaptor protein 1): involved in, NAS PMID:12110186
- SRC (SRC proto-oncogene, non-receptor tyrosine kinase): involved in, TAS PMID:9924018
- PXN (paxillin): involved in, TAS PMID:9054445

GO term: signal complex assembly
The aggregation, arrangement and bonding together of a set of components to form a complex capable of relaying a signal within a cell.
Identifier: GO:0007172
Synonyms: signal complex formation
Parent terms: is a regulation of signal transduction; is a protein-containing complex assembly
